Organism: Homo sapiens
Source: Enrichr library DisGeNET
Set type: genes associated with a disease
Resource: https://www.disgenet.org

Genes (32):
- SPECC1L (sperm antigen with calponin homology and coiled-coil domains 1 like)
- KCNJ2 (potassium inwardly rectifying channel subfamily J member 2)
- TFAP2A (transcription factor AP-2 alpha)
- TBX1 (T-box transcription factor 1)
- GDF1 (growth differentiation factor 1)
- GJA5 (gap junction protein alpha 5)
- NKX2-5 (NK2 homeobox 5)
- FGFRL1 (fibroblast growth factor receptor like 1)
- ZFPM2 (zinc finger protein, FOG family member 2)
- GATA4 (GATA binding protein 4)
- ANK1 (ankyrin 1)
- RAB23 (RAB23, member RAS oncogene family)
- GSC (goosecoid homeobox)
- SIX1 (SIX homeobox 1)
- GATA6 (GATA binding protein 6)
- KDM6A (lysine demethylase 6A)
- LETM1 (leucine zipper and EF-hand containing transmembrane protein 1)
- CPLX1 (complexin 1)
- PAX1 (paired box 1)
- GPC3 (glypican 3)
- CITED2 (Cbp/p300 interacting transactivator with ED-rich tail 2)
- GPC4 (glypican 4)
- EIF2AK3 (eukaryotic translation initiation factor 2 alpha kinase 3)
- CTBP1 (C-terminal binding protein 1)
- EYA1 (EYA transcriptional coactivator and phosphatase 1)
- KMT2D (lysine methyltransferase 2D)
- NKX2-6 (NK2 homeobox 6)
- B3GLCT (beta 3-glucosyltransferase)
- NSD2 (nuclear receptor binding SET domain protein 2)
- GATA5 (GATA binding protein 5)
- JAG1 (jagged canonical Notch ligand 1)
- MITF (melanocyte inducing transcription factor)

Gene set: Congenital preauricular sinus
